Organism: Mus musculus
Source: Alliance of Genome Resources disease annotations
Evidence codes: IEA electronic annotation; TAS traceable author statement

Associated genes (9):
- Akp3 (alkaline phosphatase 3, intestine, not Mn requiring): implicated via orthology, IEA based on PHO8 (Sce)
- Alpl (alkaline phosphatase, liver/bone/kidney): implicated via orthology, IEA based on PHO8 (Sce)
- Cebpb (CCAAT/enhancer binding protein beta): implicated, TAS (Cebpb<tm1Kish>) PMID:24885110
- Alppl2 (alkaline phosphatase, placental-like 2): implicated via orthology, IEA based on PHO8 (Sce)
- Cbfb (core binding factor beta): implicated, TAS (Cbfb<tm1Itan>) PMID:24850862
- Runx2 (runt related transcription factor 2): implicated, TAS (Runx2<tm1Jals>) PMID:19028669; TAS (Runx2<tm1Kish>) PMID:10049712; TAS (Runx2<tm1Kish>) PMID:10213384; 3 more | implicated via orthology, IEA based on RUNX2 (Hsa)
- Msx2 (msh homeobox 2): implicated via orthology, IEA based on MSX2 (Hsa)
- Alpi (alkaline phosphatase, intestinal): implicated via orthology, IEA based on PHO8 (Sce)
- Ccd: implicated, TAS (Ccd); TAS (Ccd) PMID:8270769

Further genes annotated to more specific terms (1):
Fig4

Disease: cleidocranial dysplasia
An osteochondrodysplasia that has material basis in mutations in the RUNX2 gene which results in undeveloped or absent located in clavicle along with delayed closing of fontanels in the located in skull.
Identifier: DOID:13994
Synonyms: CCD; CLCD1; cleidocranial digital dysostoses; cleidocranial digital dysostosis; cleidocranial dysostoses; cleidocranial dysostosis
Parent terms: is a autosomal dominant disease; is a osteochondrodysplasia; is a Craniofacial Abnormalities
Child terms with annotated genes: Yunis-Varon syndrome (1)
